Pars planitis
Homo sapiens, Enrichr library Rare Diseases AutoRIF Gene Lists

Set type: genes associated with a disease
Resource: https://amp.pharm.mssm.edu/geneshot/

Genes (31):
ABO, APCS, BCR, BORA, CCR7, CCS, CD27, CD28, CD4, CHIA, ECD, GFAP, HLA-A, HLA-B, HLA-DRB1, IL10, IL1RN, LSS, MICA, NOD1, NOD2, NPL, POLE, POLK, PSG5,
PTGS2, PVR, RHO, TLE5, TNF, UBC
